Relations of Homo sapiens SCN1A in curated interaction databases, through Pathway Commons

SCN1A interacts with CALM1 (BioGRID) [PMID 21726526]; CALM2 (BioGRID) [PMID 21726526]; CALM3 (BioGRID) [PMID 21726526]; CDK7 (BioGRID) [PMID 36042349]; ESR2 (IntAct) [PMID 21182203]; FGF12 (IntAct/DIP) [PMID 22705208]; GAN (BioGRID) [PMID 26460568]; LARP7 (BioGRID) [PMID 29845934]; NEDD4 (IntAct/BioGRID) [PMID 35044719]; NEDD8 (IntAct) [PMID 18274552]; PSEN1 (BioGRID) [PMID 21163940]; SCN1B (BioGRID) [PMID 19228957]; SCN4B (BioGRID) [PMID 19228957]; SNTA1 (BioGRID) [PMID 9412493]; YAP1 (IntAct/BioGRID) [PMID 35044719].